Organism: Homo sapiens
Source: TransmiR v3, ChIP-seq

Level 1: binding at a predicted promoter (204):
hsa-mir-129-2, hsa-mir-648, hsa-mir-7703, hsa-mir-3124, hsa-mir-4496, hsa-mir-103a-2, hsa-mir-5004, hsa-mir-9851, hsa-mir-27a, hsa-mir-3913-2, hsa-mir-5581, hsa-mir-4775, hsa-mir-4536-1, hsa-mir-532, hsa-mir-30e, hsa-mir-130b, hsa-mir-10398, hsa-mir-23a, hsa-mir-325, hsa-mir-339, hsa-mir-7855, hsa-mir-3194, hsa-mir-330, hsa-mir-4667, hsa-mir-501,
hsa-mir-548h-2, hsa-mir-4258, hsa-mir-3193, hsa-mir-4472-2, hsa-mir-1284, hsa-mir-4637, hsa-mir-345, hsa-mir-941-3, hsa-mir-548ak, hsa-mir-4418, hsa-mir-6883, hsa-mir-9-3, hsa-mir-640, hsa-mir-208b, hsa-mir-4669, hsa-mir-361, hsa-mir-6131, hsa-mir-362, hsa-mir-553, hsa-mir-6767, hsa-mir-7705, hsa-mir-556, hsa-mir-6081, hsa-mir-5684, hsa-mir-12121,
hsa-mir-4733, hsa-mir-941-2, hsa-mir-4766, hsa-mir-3660, hsa-mir-6813, hsa-mir-29b-2, hsa-mir-199b, hsa-mir-7112, hsa-mir-1203, hsa-mir-6529, hsa-mir-604, hsa-mir-1301, hsa-mir-212, hsa-mir-6719, hsa-mir-99b, hsa-mir-3202-1, hsa-mir-4292, hsa-mir-5695, hsa-mir-10401, hsa-mir-564, hsa-mir-670, hsa-mir-612, hsa-mir-6814, hsa-mir-4999, hsa-mir-1226,
hsa-mir-188, hsa-mir-941-5, hsa-mir-1255b-2, hsa-mir-1293, hsa-mir-625, hsa-mir-30c-1, hsa-mir-29c, hsa-mir-5690, hsa-mir-4520-2, hsa-mir-4686, hsa-mir-3064, hsa-mir-615, hsa-mir-9903, hsa-mir-3154, hsa-mir-8079, hsa-mir-26a-2, hsa-mir-6724-2, hsa-mir-4635, hsa-mir-3122, hsa-mir-4642, hsa-mir-12119, hsa-mir-4728, hsa-mir-1296, hsa-mir-616, hsa-mir-660,
hsa-mir-6073, hsa-mir-1275, hsa-mir-219a-1, hsa-mir-4737, hsa-mir-5047, hsa-mir-4654, hsa-mir-93, hsa-mir-4657, hsa-mir-4513, hsa-mir-6516, hsa-mir-4486, hsa-mir-1843, hsa-mir-6867, hsa-mir-106b, hsa-mir-4747, hsa-mir-6724-4, hsa-mir-4638, hsa-mir-3183, hsa-mir-3159, hsa-mir-4804, hsa-mir-4520-1, hsa-mir-5705, hsa-mir-378h, hsa-mir-5584, hsa-mir-4322,
hsa-mir-3145, hsa-mir-941-1, hsa-mir-12124, hsa-mir-4797, hsa-let-7e, hsa-mir-6724-3, hsa-mir-3198-2, hsa-mir-5704, hsa-mir-3175, hsa-mir-4515, hsa-mir-3648-1, hsa-mir-103a-1, hsa-mir-5586, hsa-mir-7114, hsa-mir-6852, hsa-mir-6860, hsa-mir-4640, hsa-mir-9-2, hsa-mir-2116, hsa-mir-10396b, hsa-mir-3615, hsa-mir-8086, hsa-mir-10392, hsa-mir-3605, hsa-mir-555,
hsa-mir-9898, hsa-mir-8072, hsa-mir-140, hsa-mir-935, hsa-mir-211, hsa-mir-6853, hsa-mir-4536-2, hsa-mir-3196, hsa-mir-130a, hsa-mir-550a-2, hsa-mir-1470, hsa-mir-3688-1, hsa-mir-384, hsa-mir-6724-1, hsa-mir-5089, hsa-mir-4280, hsa-mir-6078, hsa-mir-301b, hsa-mir-2276, hsa-mir-5787, hsa-mir-24-2, hsa-mir-639, hsa-mir-10400, hsa-mir-626, hsa-mir-25,
hsa-mir-24-1, hsa-mir-6089-1, hsa-mir-642a, hsa-mir-1976, hsa-mir-12136, hsa-mir-4488, hsa-mir-502, hsa-mir-941-4, hsa-mir-6505, hsa-mir-132, hsa-mir-6721, hsa-mir-125a, hsa-mir-3688-2, hsa-mir-3664, hsa-mir-320e, hsa-mir-23b, hsa-mir-3188, hsa-mir-661, hsa-mir-938, hsa-mir-27b, hsa-mir-500b, hsa-mir-659, hsa-mir-6751, hsa-mir-500a, hsa-mir-124-3,
hsa-mir-4666a, hsa-mir-4672, hsa-mir-3913-1, hsa-mir-4289

Level 2: binding at a promoter supported by high-throughput data (144):
- hsa-mir-101-2
- hsa-mir-1180
- hsa-mir-1181
- hsa-mir-1227
- hsa-mir-1236
- hsa-mir-1254-1
- hsa-mir-1256
- hsa-mir-1268b
- hsa-mir-1285-1
- hsa-mir-1289-1
- hsa-mir-1292
- hsa-mir-1302-4
- hsa-mir-1307
- hsa-mir-1469
- hsa-mir-148b
- hsa-mir-1537
- hsa-mir-15b
- hsa-mir-16-2
- hsa-mir-191
- hsa-mir-21
- hsa-mir-2277
- hsa-mir-2278
- hsa-mir-2861
- hsa-mir-301a
- hsa-mir-30b
- hsa-mir-30d
- hsa-mir-3127
- hsa-mir-3130-2
- hsa-mir-3136
- hsa-mir-3140
- hsa-mir-3153
- hsa-mir-3158-1
- hsa-mir-3163
- hsa-mir-3165
- hsa-mir-3192
- hsa-mir-33a
- hsa-mir-3646
- hsa-mir-3652
- hsa-mir-3654
- hsa-mir-3655
- hsa-mir-3657
- hsa-mir-3662
- hsa-mir-3691
- hsa-mir-3922
- hsa-mir-3939
- hsa-mir-3960
- hsa-mir-425
- hsa-mir-4259
- hsa-mir-4263
- hsa-mir-4312
- hsa-mir-4323
- hsa-mir-4326
- hsa-mir-4423
- hsa-mir-4438
- hsa-mir-4448
- hsa-mir-4452
- hsa-mir-4453
- hsa-mir-4467
- hsa-mir-4482
- hsa-mir-4511
- hsa-mir-4512
- hsa-mir-4517
- hsa-mir-4525
- hsa-mir-4534
- hsa-mir-454
- hsa-mir-4644
- hsa-mir-4651
- hsa-mir-4653
- hsa-mir-4659a
- hsa-mir-4664
- hsa-mir-4677
- hsa-mir-4690
- hsa-mir-4706
- hsa-mir-4721
- hsa-mir-4724
- hsa-mir-4727
- hsa-mir-4729
- hsa-mir-4730
- hsa-mir-4738
- hsa-mir-4748
- hsa-mir-4753
- hsa-mir-4777
- hsa-mir-4800
- hsa-mir-5088
- hsa-mir-5090
- hsa-mir-548ac
- hsa-mir-548bb
- hsa-mir-548e
- hsa-mir-548f-3
- hsa-mir-548n
- hsa-mir-550a-1
- hsa-mir-559
- hsa-mir-562
- hsa-mir-580
- hsa-mir-583
- hsa-mir-597
- hsa-mir-600
- hsa-mir-609
- hsa-mir-611
- hsa-mir-627
- hsa-mir-628
- hsa-mir-630
- hsa-mir-638
- hsa-mir-6501
- hsa-mir-6508
- hsa-mir-658
- hsa-mir-671
- hsa-mir-6729
- hsa-mir-6733
- hsa-mir-6747
- hsa-mir-6755
- hsa-mir-6759
- hsa-mir-6762
- hsa-mir-6766
- hsa-mir-6772
- hsa-mir-6783
- hsa-mir-6786
- hsa-mir-6789
- hsa-mir-6790
- hsa-mir-6793
- hsa-mir-6798
- hsa-mir-6799
- hsa-mir-6800
- hsa-mir-6801
- hsa-mir-6810
- hsa-mir-6812
- hsa-mir-6820
- hsa-mir-6822
- hsa-mir-6833
- hsa-mir-6844
- hsa-mir-6848
- hsa-mir-6851
- hsa-mir-6854
- hsa-mir-6857
- hsa-mir-6878
- hsa-mir-6885
- hsa-mir-6890
- hsa-mir-769
- hsa-mir-7706
- hsa-mir-7856
- hsa-mir-7974
- hsa-mir-8055
- hsa-mir-8076
- hsa-mir-92b

Transcription factor: RFX1 (regulatory factor X1)
